# Acquired immunodeficiency syndrome

Organism: Homo sapiens
Source: Enrichr library Jensen DISEASES
Set type: genes associated with a disease
Resource: http://diseases.jensenlab.org/

Genes (78):
- ZFP90 (ZFP90 zinc finger protein)
- DAB1 (DAB adaptor protein 1)
- ADAM18 (ADAM metallopeptidase domain 18)
- GALNT14 (polypeptide N-acetylgalactosaminyltransferase 14)
- POLR1H (RNA polymerase I subunit H)
- CMTM8 (CKLF like MARVEL transmembrane domain containing 8)
- GABRG1 (gamma-aminobutyric acid type A receptor subunit gamma1)
- NAV2 (neuron navigator 2)
- USP26 (ubiquitin specific peptidase 26)
- GRM5 (glutamate metabotropic receptor 5)
- DYRK1A (dual specificity tyrosine phosphorylation regulated kinase 1A)
- PRKG2 (protein kinase cGMP-dependent 2)
- MICB (MHC class I polypeptide-related sequence B)
- TRIM10 (tripartite motif containing 10)
- PRMT6 (protein arginine methyltransferase 6)
- PPP3CC (protein phosphatase 3 catalytic subunit gamma)
- DNAJC5B (DnaJ heat shock protein family (Hsp40) member C5 beta)
- PSORS1C1 (psoriasis susceptibility 1 candidate 1)
- RFPL1 (ret finger protein like 1)
- H3C2 (H3 clustered histone 2)
- GPR156 (G protein-coupled receptor 156)
- BICRA (BRD4 interacting chromatin remodeling complex associated protein)
- RUNX1 (RUNX family transcription factor 1)
- CCR5 (C-C motif chemokine receptor 5)
- PABPC1 (poly(A) binding protein cytoplasmic 1)
- Q5XPU7
- TGFBRAP1 (transforming growth factor beta receptor associated protein 1)
- TNXB (tenascin XB)
- NBEA (neurobeachin)
- BTNL2 (butyrophilin like 2)
- DRGX (dorsal root ganglia homeobox)
- WDR27 (WD repeat domain 27)
- NEDD9 (neural precursor cell expressed, developmentally down-regulated 9)
- CYP7B1 (cytochrome P450 family 7 subfamily B member 1)
- PC (pyruvate carboxylase)
- RXRG (retinoid X receptor gamma)
- EPHA5 (EPH receptor A5)
- UGT1A8 (UDP glucuronosyltransferase family 1 member A8)
- MICA (MHC class I polypeptide-related sequence A)
- FAM174B (family with sequence similarity 174 member B)
- MAD2L1 (mitotic arrest deficient 2 like 1)
- MCM8 (minichromosome maintenance 8 homologous recombination repair factor)
- GPC5 (glypican 5)
- GLRX3 (glutaredoxin 3)
- TMEM182 (transmembrane protein 182)
- PARD3B (par-3 family cell polarity regulator beta)
- TBC1D32 (TBC1 domain family member 32)
- MAST4 (microtubule associated serine/threonine kinase family member 4)
- RYR3 (ryanodine receptor 3)
- HLA-B (major histocompatibility complex, class I, B)
- EYS (EGF-like photoreceptor maintenance factor)
- BUD13 (BUD13 spliceosome associated protein)
- HMGXB3 (HMG-box containing 3)
- ANXA1 (annexin A1)
- DGKI (diacylglycerol kinase iota)
- STT3B (STT3 oligosaccharyltransferase complex catalytic subunit B)
- ZDHHC19 (zDHHC palmitoyltransferase 19)
- C1orf174 (chromosome 1 open reading frame 174)
- GRM8 (glutamate metabotropic receptor 8)
- GRIN2A (glutamate ionotropic receptor NMDA type subunit 2A)
- WDR59 (WD repeat domain 59)
- SORBS3 (sorbin and SH3 domain containing 3)
- AOAH (acyloxyacyl hydrolase)
- POU5F1 (POU class 5 homeobox 1)
- MUC21 (mucin 21, cell surface associated)
- LOC100996485
- EVI5L (ecotropic viral integration site 5 like)
- ZNF385D (zinc finger protein 385D)
- ST8SIA3 (ST8 alpha-N-acetyl-neuraminide alpha-2,8-sialyltransferase 3)
- IL32 (interleukin 32)
- SASH1 (SAM and SH3 domain containing 1)
- SLCO5A1 (solute carrier organic anion transporter family member 5A1)
- HCRTR2 (hypocretin receptor 2)
- C6orf15 (chromosome 6 open reading frame 15)
- CCRL2 (C-C motif chemokine receptor like 2)
- RPS6KA2 (ribosomal protein S6 kinase A2)
- DDR1 (discoidin domain receptor tyrosine kinase 1)
- NRG3 (neuregulin 3)
